TOPORS-related retinopathy
Homo sapiens, GenCC gene-disease validity submissions

Identifier: MONDO:0700233

Genes (1):
- TOPORS (TOP1 binding arginine/serine rich protein, E3 ubiquitin ligase): definitive (autosomal dominant, ClinGen) PMID:17924349 PMID:18509552
